Relations of Homo sapiens LEF1 in curated interaction databases, through Pathway Commons

LEF1 interacts with ALX4 (HPRD) [PMID 11696550]; ALYREF (BioGRID/HPRD) [PMID 9119228]; AURKA (IntAct/BioGRID) [PMID 24412244]; BAX (IntAct/BioGRID) [PMID 24412244]; BTF3 (BioGRID) [PMID 33644029]; BUB1 (IntAct/BioGRID) [PMID 24412244]; CDX1 (BioGRID/HPRD) [PMID 15143193]; CTNNB1 (BIND/IntAct/DIP/BioGRID/HPRD) [PMID 8757136, 9065403, 9419974, 10085258, 10890911, 10958684 and 23 more]; DACT1 (BioGRID) [PMID 18936100]; DAZAP2 (BioGRID) [PMID 19304756]; DPYSL2 (IntAct/BioGRID) [PMID 21988832]; E2F1 (BioGRID) [PMID 17980157]; EGLN3 (BioGRID) [PMID 26972000]; EGR1 (IntAct) [PMID 21743491]; EP300 (BioGRID/HPRD) [PMID 12446687]; FHIT (IntAct/DIP/BioGRID) [PMID 18077326]; HDAC1 (BioGRID) [PMID 10958684]; HINT1 (BioGRID) [PMID 16014379]; IGF1R (IntAct) [PMID 22261717]; JUP (IntAct) [PMID 14661054]; KMT5A (BioGRID) [PMID 21282610]; KPNA1 (HPRD) [PMID 8631802]; KPNA2 (HPRD) [PMID 8631802]; MITF (BioGRID/HPRD) [PMID 12032083, 12048204]; MLH1 (IntAct/BioGRID) [PMID 24412244].
LEF1 interacts with MLH3 (IntAct/BioGRID) [PMID 24412244]; MLLT11 (IntAct) [PMID 26079538]; MSH2 (IntAct/BioGRID) [PMID 24412244]; MVK (BioGRID) [PMID 33961781]; MYB (BioGRID) [PMID 21795403]; NARF (BioGRID) [PMID 24394665, 34337014]; NFATC1 (BioGRID) [PMID 27637333]; NFATC2 (BioGRID) [PMID 27637333]; NFE2L2 (IntAct/BioGRID) [PMID 32911434]; NLK (BioGRID/HPRD) [PMID 12556497, 12901858, 20194509, 24394665]; NOTCH1 (BioGRID/HPRD) [PMID 11604490]; NRARP (BIND) [PMID 16228014]; NRAS (IntAct/BioGRID) [PMID 24412244]; PIAS4 (BioGRID/HPRD) [PMID 11731474]; PITX2 (BioGRID/HPRD) [PMID 15728254]; PJA2 (BioGRID) [PMID 30021253]; PRMT6 (IntAct/BioGRID) [PMID 26186194, 28514442, 33961781]; RB1 (IntAct/BioGRID) [PMID 24412244]; RNF138 (BioGRID) [PMID 16714285, 27195665]; RNF14 (BioGRID) [PMID 23449499]; RUNX2 (HPRD) [PMID 12551949]; RUVBL1 (BioGRID) [PMID 9843967]; SMAD1 (BioGRID/HPRD) [PMID 10890911, 15750622]; SMAD2 (BioGRID/HPRD) [PMID 10890911, 15750622]; SMAD3 (BIND/BioGRID/HPRD) [PMID 10890911, 15750622].
LEF1 interacts with SMAD4 (BioGRID/HPRD) [PMID 10890911]; SMAD7 (BioGRID/HPRD) [PMID 15684397, 15750622]; STAT5A (BioGRID) [PMID 24394665]; STK11 (IntAct/BioGRID) [PMID 24412244]; STUB1 (BioGRID) [PMID 33431799]; SUMO2 (HPRD) [PMID 11731474]; TCF4 (IntAct) [PMID 21743491]; TCF7L2 (BioGRID) [PMID 24748645]; TLE1 (BIND/IntAct/BioGRID/HPRD) [PMID 9751710, 15768032]; TLE2 (BioGRID) [PMID 15768032]; TNFSF4 (IntAct) [PMID 33179750]; TNIP2 (BioGRID) [PMID 27609421]; UBTF (BioGRID/HPRD) [PMID 12748295]; VDR (IntAct/DIP) [PMID 17517646]; ZBTB3 (IntAct/BioGRID) [PMID 20211142].
LEF1 is in a complex with CTNNB1 (IntAct/CORUM) [PMID 11212302, 11751639, 14681455, 17113388, 19136966, 21075118 and 1 more]; EPCAM (CORUM) [PMID 19136966]; FHL2 (CORUM) [PMID 19136966].